Organism: Homo sapiens
Source: ChEA3 tissue library, pancreas
Content: genes co-expressed with the factor in samples of this tissue

Co-expressed genes (300):
CDR1, RP6-22P16.1, ZNF736P1Y, BNIP3P8, RP11-561N12.2, RP11-359H18.2, MTND5P29, ZNF849P, ZNF680P1, AC078899.3, TSPYL1, ZNF733P, NAP1L1P2, RP11-345I18.4, RP11-608O8.2, HMGB3P14, RP11-160A9.3, ST13P3, RP11-340I6.5, RP11-613H2.2, ZNF519P3, SHCBP1L, HNRNPA1P23, ZNF729, ST13P5,
RP11-347H15.2, RP11-39C10.1, AC004938.5, AC073055.2, ZNF723, RP4-791C19.1, DDX6P2, SHLD2P2, AKAP17BP, RPL7P10, CTD-2561J22.2, FUCA1P1, ST13P4, CCNL2P1, USP44, ZNF727, TPT1P11, EIF2S2P5, ZNF92P2, ZNF285, MTND5P21, CMB9-14B22.1, HNRNPA1P28, OR8B7P, RP11-114M5.1,
RPL7AP10, RP11-163G10.2, TUBB4BP7, RP3-341D10.1, RHOXF2B, NPM1P14, UBTFL11, SPMIP2, TUBBP10, NDUFAF4P2, ERHP1, ST13P18, GTF2IRD2P1, LYPD4, SDHCP4, MTND2P40, WIF1, CTD-2538A21.1, UBE2NL, UBTFL9, HNRNPCP3, EEF1A1P31, RP11-362F19.2, MTRNR2L4, AC090453.1,
HNRNPA1P26, GSTA9P, ZNF72BP, MYADML, DASS-23B5.1, NDUFB4P2, RP4-673D20.6, AC073264.10, HSP90B3P, MTND4P26, RP11-104C4.6, AC010733.5, MTND1P14, IL5RA, OR2H2, PRSS3P1, DSCR8, SRMP2, RPS3AP5, SNX27, RP11-420K14.1, CTAGE12P, TEKT3, RPL22P18, HSP90AB7P,
RP11-531F16.3, ZNF92, CRB1, ABC7-42418200C9.1, CTD-3233P19.8, PDIK1L, RPL7P36, ENO4, TUBBP2, DNAJB5P1, RP11-694O4.1, MARK2P8, RP11-43P5.1, SALL3, ZNF66, GCM1, RP5-928E24.4, ZNF107, RP11-503N18.5, FAM76A, BCDIN3D, FGF8, RPS3AP46, AC004386.4, HMGN1P14,
TMEM239, RP11-354K4.1, GRM3, RPS2P45, NIFKP4, CTD-2062F14.2, PGK1P2, RP11-631M6.3, RP11-113I24.1, GPR85, CYCSP35, MYOG, PPIL6, EMX2, AC008686.1, SLC25A48, AC091493.1, RPL5P14, SVIL2P, RP11-628J14.1, RP11-488L18.4, RP11-93O17.2, CD3G, HTATSF1P1, ERBB4,
MTHFD2P1, CDC42SE1, GBP1P1, ZNF736P11Y, AC025263.3, RP3-455H14.1, OR7E148P, EFR3B, RP11-350G24.2, ADRB1, CDY7P, RP11-480O10.2, RP11-329N22.2, RP11-159K7.1, SEC63P2, RP5-964H19.2, PPM1N, VN1R8P, OR8B5P, KLLN, GNAQP1, PPP1R12BP1, PRAMEF17, RP11-266E8.2, UBE2HP1,
CTD-2299E8.1, LMO3, RP11-638L3.4, RPL7AP69, RP6-159A1.2, AK6P2, LARP1BP1, RP11-1217F2.22, PSMC1P3, MTATP8P2, RPS5P7, OR7E55P, RP11-534I8.1, SYCP3, RP11-703I16.3, KRTAP5-4, RP11-307L3.2, BRD7P1, DCUN1D3, CDKL1, RP11-680E19.1, FARSBP1, RP13-383K5.4, RP11-382J24.2, TMEM14EP,
OTUD4P1, RPL23AP19, RP11-472B18.1, CELF5, CCNDBP1, RP4-814D15.2, SCUBE1, RPGRIP1, MSX1, ZNF284, RP11-548N1.1, TBR1, RP11-66N5.2, SLC35G3, AC011043.2, AC011841.1, CIBAR1P1, TTC39C, SDAD1P2, TSPY5P, EYA1, TPT1P12, RPS6P21, IMPDH1P6, RPL6P21,
RP11-383G6.4, YWHAZP3, OR7E35P, SPATA6, PDGFA, RP5-994D16.11, VEZF1P1, GDPGP1, MAEL, IFNL3P1, RPS20P35, MTND4P13, OR7E21P, RHD, HMGB3P5, MARVELD2, OFD1P17, RP11-532L16.1, RP11-494M8.1, PPP1R2B, RP11-119F7.3, RP11-473P24.2, ARIH1, MS4A10, ALG14,
RP4-775C13.1, RP11-364M6.1, RP11-309P22.1, ZNF93, RNASEH2B, FAM110D, CT55, COPS4, SERAC1, RP11-255H23.2, RP11-342F17.2, AC017078.1, RP1-292B18.1, SULT1A1, OPRK1, RP11-883G10.1, RP11-451G4.2, PABPC1P1, SLC13A1, ZNF688, CFAP53, AICDA, GAPDHP2, RP11-146N23.1, KB-1980E6.2,
HNRNPA1P47, PCNX2, HNRNPA1P27, KLHL34, CNR2, CD47, DLX6, RPL7P26, STAR, GAN, USF1, SPATA4, TNIP3, INTS6, RPL21P135, YWHAQP7, CTSLP2, BAG4, HS3ST3B1, RP11-792A8.3, CACNG2, MS4A2, SERBP1P1, TEX56P, MYO3B

Transcription factor: ZNF98 (zinc finger protein 98)
